Organism: Homo sapiens
Source: GenCC gene-disease validity submissions

Genes (1):
- TFR2 (transferrin receptor 2): definitive (autosomal recessive, Ambry Genetics); definitive (autosomal recessive, ClinGen) PMID:10409623 PMID:10802645; strong (autosomal recessive, Genomics England PanelApp); strong (autosomal recessive, Labcorp Genetics (formerly Invitae)) PMID:10802645 PMID:20301523; 4 more

Disease: hemochromatosis type 3
Identifier: MONDO:0011417
